# GO0048745 smooth muscle tissue development

Organism: Mus musculus
Source: miEAA, miRWalk GO mature

microRNAs (25):
mmu-let-7b-5p, mmu-miR-103-3p, mmu-miR-106b-5p, mmu-miR-124-3p, mmu-miR-128-3p, mmu-miR-136-5p, mmu-miR-137-3p, mmu-miR-149-5p, mmu-miR-15a-5p, mmu-miR-17-5p, mmu-miR-181a-5p, mmu-miR-190a-5p, mmu-miR-203-3p, mmu-miR-20a-5p, mmu-miR-223-3p, mmu-miR-24-3p, mmu-miR-301b-3p, mmu-miR-34a-5p, mmu-miR-34b-5p, mmu-miR-375-3p, mmu-miR-425-5p, mmu-miR-541-5p, mmu-miR-758-3p, mmu-miR-9-5p, mmu-miR-92a-3p
